Beta-thalassemia
Homo sapiens, Enrichr library Rare Diseases AutoRIF Gene Lists

Set type: genes associated with a disease
Resource: https://amp.pharm.mssm.edu/geneshot/

Genes (100):
TF, CD37, ADO, UGT1A1, SKI, SRI, TAT, MARCO, CD2, C3, HFE, ABO, HAMP, APC, G6PD, PIGA, EPO, HLA-B, MSC, BCR, HBB, ASL, C2, GSTM1, CDA,
EFS, MTHFR, CA2, ACD, CD34, VDR, HBD, IGFBP3, SCT, VIP, TMPRSS6, POLE, TYR, GAA, AGA, TG, JAK2, TNF, SCD, GDF15, TGFB1, CAD, PAH, ICAM1, AHSP,
APOE, HP, SP1, HLA-DRB1, CRP, CASP3, CD5, HBS1L, ACE, IL10, HBA1, PGD, ERFE, VWF, CD4, PTS, EGFR, REN, BCL11A, POMC, CFTR, CD27, GATA1, PTH, RET,
KLF1, SOX6, GHRH, SLC4A1, HBG2, TRH, TFR2, HBG1, GAN, FAS, HLA-DQB1, CD6, KIT, HMGA2, RHO, HLA-A, BAD, APOB, CD19, TNFSF11, HMOX1, CD59, HBA2, GPI, MYB
